Set: NAV2-IT1
Species: Homo sapiens
Database: Enrichr library lncHUB lncRNA Co-Expression
Set type: genes whose expression correlates most with the named gene across public RNA-seq samples
Resource: https://amp.pharm.mssm.edu/lnchub/

Genes (100):
- ABAT (4-aminobutyrate aminotransferase)
- ABI2 (abl interactor 2)
- ADIG (adipogenin)
- AFAP1L2 (actin filament associated protein 1 like 2)
- APLP2 (amyloid beta precursor like protein 2)
- APMAP (adipocyte plasma membrane associated protein)
- ARMCX2 (armadillo repeat containing X-linked 2)
- ATOH8 (atonal bHLH transcription factor 8)
- ATP13A4 (ATPase 13A4)
- BORCS7 (BLOC-1 related complex subunit 7)
- C16orf46 (chromosome 16 open reading frame 46)
- C22orf39 (chromosome 22 open reading frame 39)
- CADM1 (cell adhesion molecule 1)
- CC2D2B (coiled-coil and C2 domain containing 2B)
- CPQ (carboxypeptidase Q)
- CRYBG3 (crystallin beta-gamma domain containing 3)
- CRYGN (crystallin gamma N)
- CTSB (cathepsin B)
- CYRIA (CYFIP related Rac1 interactor A)
- DAPK2 (death associated protein kinase 2)
- DIO1 (iodothyronine deiodinase 1)
- DIO2 (iodothyronine deiodinase 2)
- DOCK3 (dedicator of cytokinesis 3)
- DRC11 (dynein regulatory complex subunit 11)
- DUOX1 (dual oxidase 1)
- DUOXA1 (dual oxidase maturation factor 1)
- ECRG4 (ECRG4 augurin precursor)
- ELMO1 (engulfment and cell motility 1)
- ENTPD1 (ectonucleoside triphosphate diphosphohydrolase 1)
- ENTREP1 (endosomal transmembrane epsin interactor 1)
- FAM167A (family with sequence similarity 167 member A)
- FOXE1 (forkhead box E1)
- FRMD3 (FERM domain containing 3)
- FSCN2 (fascin actin-bundling protein 2, retinal)
- FYN (FYN proto-oncogene, Src family tyrosine kinase)
- GAL3ST3 (galactose-3-O-sulfotransferase 3)
- GLCCI1 (glucocorticoid induced 1)
- GRID1 (glutamate ionotropic receptor delta type subunit 1)
- GRIN2C (glutamate ionotropic receptor NMDA type subunit 2C)
- HHEX (hematopoietically expressed homeobox)
- HIRA (histone cell cycle regulator)
- ID2 (inhibitor of DNA binding 2)
- ID4 (inhibitor of DNA binding 4)
- INPP5J (inositol polyphosphate-5-phosphatase J)
- ITGA9 (integrin subunit alpha 9)
- IYD (iodotyrosine deiodinase)
- KCNAB1 (potassium voltage-gated channel subfamily A regulatory beta subunit 1)
- KCNJ16 (potassium inwardly rectifying channel subfamily J member 16)
- KHDRBS2 (KH RNA binding domain containing, signal transduction associated 2)
- LCN12 (lipocalin 12)
- LHPP (phospholysine phosphohistidine inorganic pyrophosphate phosphatase)
- LIPG (lipase G, endothelial type)
- LMO3 (LIM domain only 3)
- LONRF2 (LON peptidase N-terminal domain and ring finger 2)
- LPCAT2 (lysophosphatidylcholine acyltransferase 2)
- LRRC2 (leucine rich repeat containing 2)
- MGAT4C (MGAT4 family member C)
- MTCH1 (mitochondrial carrier 1)
- NDFIP1 (Nedd4 family interacting protein 1)
- NKX2-1 (NK2 homeobox 1)
- PAX8 (paired box 8)
- PBX3 (PBX homeobox 3)
- PBXIP1 (PBX homeobox interacting protein 1)
- PDE8B (phosphodiesterase 8B)
- PEBP1 (phosphatidylethanolamine binding protein 1)
- PLPP3 (phospholipid phosphatase 3)
- RAPGEF3 (Rap guanine nucleotide exchange factor 3)
- RCBTB1 (RCC1 and BTB domain containing protein 1)
- RIC3 (RIC3 acetylcholine receptor chaperone)
- RIOX2 (ribosomal oxygenase 2)
- RNF146 (ring finger protein 146)
- RSPH6A (radial spoke head 6 homolog A)
- RTL5 (retrotransposon Gag like 5)
- SALL1 (spalt like transcription factor 1)
- SDC2 (syndecan 2)
- SERGEF (secretion regulating guanine nucleotide exchange factor)
- SFTA3 (surfactant associated 3)
- SH3BGRL2 (SH3 domain binding glutamate rich protein like 2)
- SLC25A29 (solute carrier family 25 member 29)
- SLC26A4 (solute carrier family 26 member 4)
- SLC4A5 (solute carrier family 4 member 5)
- SNX1 (sorting nexin 1)
- ST3GAL5 (ST3 beta-galactoside alpha-2,3-sialyltransferase 5)
- ST6GAL2 (ST6 beta-galactoside alpha-2,6-sialyltransferase 2)
- STX12 (syntaxin 12)
- TCERG1L (transcription elongation regulator 1 like)
- TCTN3 (tectonic family member 3)
- TG (thyroglobulin)
- TMT1A (thiol methyltransferase 1A)
- TPMT (thiopurine S-methyltransferase)
- TPO (thyroid peroxidase)
- TRMT9B (tRNA methyltransferase 9B (putative))
- TSHR (thyroid stimulating hormone receptor)
- TXNL1 (thioredoxin like 1)
- USP54 (ubiquitin specific peptidase 54)
- UST (uronyl 2-sulfotransferase)
- VSTM4 (V-set and transmembrane domain containing 4)
- WDR41 (WD repeat domain 41)
- WDR86 (WD repeat domain 86)
- ZBED2 (zinc finger BED-type containing 2)
